# Desmosome

Organism: Homo sapiens
Source: Harmonizome dataset COMPARTMENTS Text-mining Protein Localization Evidence Scores 2025
Set type: cellular component
Association: protein-cellular component associations from automated text-mining of biomedical literature
Measurement: association by text-mining

A cell-cell junction in which: on the cytoplasmic surface of each interacting plasma membrane is a dense plaque composed of a mixture of intracellular anchor proteins; a bundle of keratin intermediate filaments is attached to the surface of each plaque; transmembrane adhesion proteins of the cadherin family bind to the plaques and interact through their extracellular domains to hold the adjacent membranes together by a Ca2+-dependent mechanism. (Gene Ontology, GO_0030057)

Genes (1000):
DSG1 DSG2 PKP2 DSG3 DSC3 PKP1 FZR1 JUP PKP3 OCLN TJP1 TMEM43 RCAN1 CTNNB1 DSG4 CDH2 PPL CDSN GJA1 CLDN7 CLDN1 CTNND1 EVPL SCN5A DST
CTNNA3 KRT14 PLEC PKP4 FLG FLG2 TJP2 MARVELD2 CLDN4 PERP IVL F11R KRT10 KRT5 TJP3 KRT1 CLDN2 LMNA COL17A1 SPINK5 CLDN3 VCL FN1 EGF TGFB1
SNAI1 FLNC RBM20 SNAI2 ZEB1 EPPK1 TGFB3 MYH14 MYH7 SRC MYBPC3 AFDN KRT8 PCDH11X EGFR CTNNA1 RYR2 CGN KLK5 NECTIN1 PNN KRT13 TGM1 KRT18 ZEB2
RHOA KAZN ITGB4 KRT17 AKT1 IL6 CAPN14 ARVCF TNF JAM3 IL1B CDH5 KRT19 TP53 KRT16 TWIST1 CLDN11 GJA5 GAPDH MYC MYH6 KRT6A GJB2 CLDN5 ATP2A2
KRT6B DES IFNG ACTC1 FGF7 MMP9 EPCAM TNNT2 CXCL8 CEACAM5 INS MUC2 MYL2 IL13 MARVELD3 ITGA6 PIK3CA PATJ A2ML1 TPM1 ATP2C1 SCRIB TSLP KRT15 CD44
KRT4 PALS1 CLDN8 GSK3B PXDNL CLDN23 TCF15 CLDN15 KLK6 IL1A PIK3CG PIK3CB CDH11 ANXA9 CLSTN1 CASQ2 KRT2 KRT7 CDC42 TLN2 MUC1 CTNND2 TNNI3 IL10 CD4
TGM5 CASP14 CR1 IL4 TLN1 ERBB2 STAT3 KCNQ1 GFAP ERBIN FGF10 KCNH2 SOX2 ACTN2 LEF1 SACK1H ITGB1 ILK GRHL1 TGM3 LDB3 MMP2 KCNJ2 KRT12 KRT3
NIN MYL3 DMD CLDN6 CLDN18 MAPK3 IL22 TP63 PXDN DNAH8 FGF9 FGF4 ERLN MTOR KLK14 FGF5 ANK2 CACNA1C CLDN17 KLF4 JAM2 FGF8 CCND1 PTK2 FGF18
FGF22 FGF20 GRHL3 KRT33A FGF3 CXADR KRT20 FOXC2 FGF6 TGFA CLDN10 FGF17 SPRR2B VIM FGF16 NECTIN3 ENO2 CASP3 CSRP3 BAG3 REXO2 GJB1 HCN4 CSTA MACF1
CD8A ST14 CR2 GJB3 MUC5AC SMAD3 TLR4 TGFB2 JUN SMAD2 LGR5 GRHL2 CAV1 DLC1 IL33 ICAM1 TCHH CDH13 SYMPK TWIST2 LAMA4 OVOL1 GPD1L CRB3 EPS8
SPRR3 IGF1 KRT9 FBXO7 EZR CDH15 MMP7 KRTDAP SPRR2A CD34 NFKB1 ESR1 RANGRF CLDN12 ANK3 HIF1A IL5 ITGA3 CDH4 PECAM1 CCL2 NEXN PTPRC LAMB3 DLG1
S100A7 MUC5B MUC4 PCNA PLEKHA7 CD68 SMAD4 TLR2 SCN1B MYPN RPTN CDH6 BMP4 VTN MYZAP FLNA BCL2 SPRR1B POU5F1 FSCN1 POSTN NECTIN2 PPARG KCNE1 PTEN
PRKG1 AXIN1 GATA4 NF2 SLTM SOX9 PARD3 JPH2 CDKN2A SCN3B TGFBR2 LAMC2 HSPG2 KIT TCAP ALPK3 COL7A1 PKD1 CAMSAP3 CLDN22 NANOG CLDN14 REG3G ADAM17 MMP1
SHH CTNNA2 PCDH1 WT1 PROM1 SPINT1 ZYX STRN NOTCH1 CCN2 MMP3 CALML5 YBX3 CAV3 YAP1 EMD ABCA12 CALM3 CCL20 KRT72 LGALS3 CTTN CD24 GJB5 CLDN9
CCL26 NES TRDN LIMA1 KRT71 GJB4 PALLD NEBL HCLS1 VCAM1 CNFN ESRP1 WNT3A MMP14 CLIP1 CFTR IL2 CALML3 BCAR1 SBSN NID1 CXCL12 DEFB4A SPINK7 IRF6
CLDN16 CD1E S100A4 IGSF5 PRKACB CSF2 CALML6 PRKACG CALML4 CCL5 PRKCA SLPI OBSCN IL18 ABCG2 TGFBR1 LTF LOX CXCL1 SYP PRKAG2 CLMP CDX2 HRNR RDX
ADAM10 NPPA EXPH5 FGFR2 CHAMP1 SERPINA1 EREG ALOXE3 CD1B KCNA5 PLG THY1 AHR AHNAK WASL VPS72 YES1 FGF13 FOXP3 WNT5A BRAF CD274 CD1C PRSS8 AQP3
KCND3 HLA-DRB1 PI3 FOS JAML ITGAV HBEGF OVOL2 ISL1 TAC1 KRT80 RSPO1 JAG1 TERT SPRR2E CDHR5 NKX2-5 COL1A1 LATS1 MSN PLAU FERMT1 ACE PIGR CXCR4
CHGA NOD2 TRIM26 HSPB1 NOL6 SERPINB3 NOG KCNE2 PGR CFL2 ZBTB33 TBX5 CD1D LRRC31 SPRR2G ERBB3 NDEL1 PPP1R13L ELANE FLNB STAT6 MYD88 MAP2K1 PCDH7 TIMP1
HSPB2 GJB6 AMBN WNT1 PRRX1 ITGA5 KLF5 KRT79 CACNB2 GJA4 SCN2B AGXT SPRR2D HPN AMOT CXCL10 WNT5B CALB2 CTSS SPRR1A SYNM DEFB1 SRF VASP FASLG
LCE3A PTGS2 FYN SLMAP HSPB3 KRT78 THBS1 COL3A1 ABCC9 CDH10 DCN ALDH1A1 DKK1 PIK3C3 GATA3 ALOX12B AQP5 ITGB6 KCNE3 CDH26 KCNE5 SCN4B IL31 POMC COL1A2
KRT83 CACNA2D1 SGCD IGF1R CDX1 GCG LCE1F SERPINE1 KLHL24 ROCK1 TGM2 KDR FBN1 ITGA2 TACSTD2 EPHA2 RIPK4 COL18A1 AXIN2 SCEL LCE6A NCAM1 GLI1 SNTA1 TLR5
NECTIN4 BMP7 ITGB2 EDNRA PDPN NIPAL4 ANXA2 IQGAP1 CASP8 ERVW-1 PDGFRA EDNRB PNPLA1 LEMD2 C3 IL4R NKX2-1 CTLA4 TRPM4 MUC16 HRAS PARD6B EFNA1 LAMB1 ATP12A
RACK1 PTPN11 PCDH12 SERPINB5 MYL7 PCDH17 KCTD11 TLR3 FGF1 WNT10A CDH8 CDHR3 CRNN RHBDF2 PRL LMNB1 CXXC1 WAS STAT1 TCHP TFF3 DNTT CLDN24 TTR CGNL1
ERVFRD-1 AREG ATP4A RAB13 SPARC EDN1 ACTN4 EPHA1 KRT74 EDAR KCNA3 CBLL1 EFNB1 FFAR2 VWF LCE1E SDC1 LCE3E SELE SMAD7 LCE1C SLCO6A1 VIL1 PRKCZ NTRK1
CLU MYOCD ADD3 RAG2 TFAP2A FFAR3 KRTAP3-3 CD151 SHOC2 DEFB103A DCD PAX6 CCL17 ERV3-1 LCE1B CLDN19 ITGAE ITGB5 ACTA2 SLURP1 FGFR1 CTBP1 ARHGEF2 AOC1 TGFBI
HSPA4 KLK13 MAPK8 NGF CD207 DTNA GSN HEY2 CD99 IL9 LCE3D TG BIN1 SIX1 CPAMD8 EPGN LCN2 SPINT2 CDK2 CCL11 RAB11A KPRP FOXN1 KLK11 PCDH18
PDGFRB MUC13 ACTR3 MEF2C DAG1 COL5A1 LUM GATA6 HLA-DQB2 C4BPA KITLG TEAD4 KRT81 DMKN EPRS1 JAK2 SERPINB4 MUC17 CTRB2 MAPRE1 CSF3 CXCL2 ITGAX DCHS1 ANXA5
F2RL1 MITF MYOZ2 DSPP GOLGA7B GLB1 EPB41 PRKD1 CDK4 ITGB8 HDAC9 H3C7 ITGAM SERPINB7 CTRB1 MPZL2 KRT84 H3-3B ALCAM SLC8A1 MAPK1 FHL2 LCE2B ENG H3-7
ANKRD1 H3-5 H3-4 ODAM ANXA1 TIAM1 PRSS3 DVL1 LAMA5 RABIF RNASE7 PLAUR CD46 LAMC1 NFE2L2 NUMBL BAX ADD1 LCE2C CXCL5 CLDN20 RHOC TNNI1 MAF NFKBIA
SOX4 SCN10A CASP1 SLC5A1 ACTA1 WNT3 POTEF MYLK CRYAB KRT77 PCDH9 CXCR3 TLR9 PCDH20 SST EPB41L5 MPO PPARA ITGB3 KERA TEK FUT4 S100A1 TYR CD99L2
COL4A1 DEFB4B COMMD3-BMI1 AMTN CD47 TMPO MMP10 FMN1 MBTPS2 L1CAM RHOB SCIN BMP2 KIFC3 LLGL2 NUMB DLX3 TECRL ERBB4 FABP2 UPK3A SLC2A1 EMSY ZNF750 NPPB
LRP5 LRIG1 MSX2 GRB2 SYNC OLFM4 LCE1D CDH17 ENAM CDK1 CDH19 KLK1 CSF1 FXR1 TIMP3 MYH9 CYSRT1 ADD2 CTSD PTGER4 KCNJ8 CCM2 TNFRSF1A CCL22 MYH10
MRTFA CCL3 LGALS7B NUDT16L1 DDR2 AMOTL1 CXCR2 CXCL11 HSP90AA1 DNMT1 MMP13 STK11 ESAM REG3A SYNE1 CASR PODXL TNFRSF10A CXCL9 BIRC5 ESRP2 FCGRT EFNA2 SORBS2 WNT4
CD86 GDNF VCAN NT5E EP300 GAST MYLK2 AGRN HMGA2 MYL4 MYLK3 EZH2 ASPRV1 ESR2 JAK1 FOXA1 CCNA2 ZG16 LAMP2 IFNA1 PROC KCND2 B2M CD40 SIRPA
LMNB2 SOX10 KLK10 IL6R EPAS1 NOTCH2 HPRT1 HSP90AB1 NOTCH3 PIEZO1 SFTPC MCAM FPGT-TNNI3K KRT33B KRT85 PITX2 FOXC1 ALDH3A1 AXL KRT86 YWHAG ARHGEF18 NOD1 RYR1 NID2
PRICKLE1 AKAP9 AKT2 SIN3A EPC2 CTSG MUC6 CNTLN BCL2L1 CREB1 SCARB1 LRP6 LIN7A TCF7L2 IFNB1 TNFSF11 VEZT EIF2AK3 KLF8 CRLF2 KRT27 BGN EGR1 CSNK1A1 EFNA4
PTCH1 TIMP2 NME1 CCR2 ANK1 MUC12 HDAC1 CEACAM1 CYP1A1 FLOT2 COL8A2 VANGL2 ACTG1 CTRL CCNA1 CYP4F22 LCE5A HOXC13 LOXL2 EPHB2 E2F1 ETS1 XIRP1 CSRP1 PFN1
NR1I2 POF1B FAT4 SCARB2 TBX20 ATP2C2 INSR EFNB2 GOT2 KANK2 PCDHGA3 UPK1B FAT2 AGR2 FREM2 ITGA1 ACTN1 CD36 EXOC1 SIRT1 ECT2 PRICKLE4 LSR VEGFC LAMA2
CD19 TAGLN MMP12 TEAD2 IL15 SOX17 PTPN13 SERPINB8 GNA12 FOXO1 LEP CMA1 ITGA8 UPK1A CCL18 FLOT1 DPP4 ILDR2 EFNA3 SLC15A1 GATAD1 THBD FABP5 IL13RA2 KLK8

Link: http://amigo.geneontology.org/amigo/term/GO:0030057
